Organism: Rattus norvegicus
Source: PathWhiz, Enrichment Map gene sets
Note: members projected from human orthologs

Genes (39):
Kcnj11, Chrm2, Atp1b3, Snta1, Hcn4, Prkaca, Adrb1, Kcne2, Cacna2d2, Cacna1c, Kcna5, Atp1a1, Cacnb1, Kcnd3, Kcne1, Abcc8, Abcc9, Atp1a2, Kcnj2, Kcnj4, Atp2a2, Atp1a4, Atp1a3, Kcnj8, Kcnq1,
Scn5a, Fxyd2, Slc8a1, Kcnj5, Cacna1g, Dlg1, Atp1b1, Sntb1, Atp1b2, Kcnj3, Kcnk1, Cacna1h, Kcnh2, Tpm2

Pathway: Mexiletine Action Pathway
Identifier: PW000382
